periventricular part of StrSe
Mus musculus (genes given as human orthologs), Harmonizome dataset Allen Brain Atlas Adult Mouse Brain Tissue Gene Expression Profiles

Set type: tissue
Association: gene-tissue associations by differential expression of gene across tissues
Measurement: gene expression by in situ hybridization

High expression (682):
CLIC4, KIAA0753, GRK5, RERG, PALMD, MAN1A1, GLP1R, EPHX2, SMURF2, CARF, MNX1, COTL1, FGFBP1, ADGRE5, GRTP1, CSNK1G1, NHS, EEIG1, TMED7, TRPC4, RIPOR2, ECI1, MYO5B, TPRKB, DIAPH1,
UTS2, ING2, ZDHHC7, POSTN, RHPN1, PPT1, NMRK2, VWDE, PARP4, ZNF205, AGO3, SOX2, CIB1, LRRFIP1, IL18RAP, SNX5, CLEC5A, TWF1, MET, SCARF1, TCF12, XKR9, C1orf115, NALCN, CACNA2D2,
IDH2, UHRF2, SEMA5A, SNTG1, GALNT16, TFE3, MYO10, HEY1, MOV10L1, TMEM131L, NSUN7, CHST10, GNAI1, AK7, LATS2, NMRAL1, DLG3, CUZD1, MORC1, TSKU, MOB3B, LZTS1, THBS4, DGKG, TNFSF15,
ANO1, PTPDC1, RIBC2, RALYL, TSPAN4, SYNJ2BP, RAB23, TRIO, EPHA3, CRHR2, SLC10A2, SERINC5, RAVER1, LPAR6, SYT14, PIDD1, CPNE8, TBK1, ID4, MATN2, NXPH2, HUNK, BMP2K, USP18, DOCK10,
P2RX1, CCND2, SMIM5, ODF1, LPAR1, NTF3, CHD1, TP53, COL15A1, GSTM2, MAK, TRIM40, SREBF1, KHDRBS1, SAXO4, SLC35F1, TREM2, ZNF595, KCNG3, NUDT22, MFAP3, XPR1, DOCK4, GANAB, GABRG3,
CXCL6, DRC9, CDKL3, EZR, ITM2C, ADAM12, LRATD1, PRKG2, REG4, ANO2, APOLD1, NAB1, CLEC18B, IGDCC3, EFNA4, PEX7, PTCHD1, REV3L, ARID3B, SLC8A1, ADH1C, MDGA2, ZIC5, ANKFN1, STPG4,
SPNS2, SLC32A1, EFS, E2F5, PTPN11, FBXL13, AMD1, TGFB2, NECAB2, DALRD3, GHR, CTPS1, PLA2G4F, DOCK7, GABPA, SSUH2, ALPL, C5, MC3R, FAM3B, TRHDE, PDLIM7, CCDC157, CDH11, RGS2,
PDE3A, ARPC5, DBN1, PLD5, EGR4, UBE2B, FRMPD4, SP8, TPX2, STAG2, ZWILCH, FLNA, EOMES, ARHGAP25, SULF2, NXN, OPHN1, ADRA2A, TRAF3IP2, C20orf96, LRRC36, FUT7, CNNM2, OPALIN, CACNG5,
LMNB1, SPG21, SERPINI2, ZMYM2, CCR10, GPR155, CXCR4, TMEM212, SNX7, PNRC2, MUSK, PCDHGB4, C1QTNF3, SPATA18, ZIC2, MRPL50, CFAP44, TPST1, CNMD, WHRN, COL25A1, DDX18, TTLL8, PIANP, POLR1F,
RELCH, SSH1, PITPNM3, LTK, BOK, UGT8, GPRASP3, CHST2, CDH8, PDE9A, PRKCA, SLC12A1, MAP3K1, CYTH2, B2M, TTC21A, MESP1, PGAP1, ZNF280C, GDF5, ZNF521, RNFT1, HTR2B, ADAM10, NAAA,
MZF1, COL9A3, CEMIP2, PGLS, PLOD1, PLCE1, VPS51, ASCL1, COA8, NEURL1, AQP8, ANKRD17, TSNAXIP1, PTN, CFAP20, GPALPP1, RRM2, ALCAM, RNF145, CFAP95, JAM3, MLF1, TASOR, BAHCC1, SLC37A1,
FGF3, REG3A, PUS10, EBF3, DNAAF3, RBFOX2, FRMD8, CSRNP3, POLK, EML3, MAP3K19, NCAPG, CYLD, PNP, ANKRD39, DNAH2, SYT7, INAVA, CDKL4, HOMER2, H2AC4, FAM216B, PTPN2, CACNA1E, COX18,
ACACB, OR52H1, GPR153, SFT2D1, COL23A1, N4BP3, CALML5, CFH, DDX50, GLT6D1, RARRES2, INSRR, SIRT7, SST, ATXN1, CFAP100, NDNF, SLC15A4, CD84, DLX6, LCA5, CLDN14, CFAP126, CCDC78, RBM3,
TKTL1, MID2, PIM3, SLC16A13, PPP1R14C, USP19, SRSF1, UCHL3, CD9, TET2, QSOX2, MYCBPAP, RASAL2, FANCI, FAM53C, CEP128, C8orf58, MAJIN, C10orf53, MAPK15, HNRNPR, GALNT2, ITGB2, PLAAT1, AVPR1A,
CPSF6, FNDC9, MRPS11, DEF8, AKAP7, C11orf87, TMPRSS6, SRD5A2, SLC44A2, ENPP1, F5, SYT6, FZD7, BCOR, CPA6, ZFYVE26, LRRC71, TMEM39B, C1orf50, LSM10, DDR2, HDGFL3, UNC79, MRTFA, VLDLR,
NRARP, NCOR2, OR51I2, VAX1, SMNDC1, GALNT13, AASS, GK, CXCL14, TEKT1, RCHY1, RAB31, NECAB1, ECRG4, CDHR4, RBM45, MCTP1, DXO, RGS20, PNOC, PRLR, GABRA2, HS3ST2, TBL1X, DTX3,
MGMT, PCMTD2, GRIP1, GNG5, ABCA9, CNIH2, WDR43, CASD1, OTX1, KCTD12, DNALI1, FKBP1A, NEU3, NLGN1, BFSP2, THBS2, PHACTR2, SHISA6, USF1, NKAPD1, COQ4, CETN2, NEURL2, GNAL, HMGN1,
HPS1, RAB8B, CACNG8, CCDC187, U2SURP, RNPEP, NR1H4, CFAP141, PTPN5, MLLT3, POLR1D, RHBDL3, AKNA, FGFRL1, B3GAT1, GSTK1, MAP3K21, DYNLT4, TPO, RLN1, TRPM3, CEP89, GOLGA7, DGKB, PLEKHH2,
SPAG7, GPRC5A, WASF1, SNAPC4, IFRD1, WDR26, PPM1E, NLRC5, CTSS, SMPDL3A, UBXN10, XPO1, TM4SF20, GNB4, VPS4B, MSH3, ACTR3, DLG2, CAPSL, DAPP1, ASPM, HEATR1, UQCC6, MGA, KCNIP2,
ADHFE1, MSRB3, F13A1, CFAP65, FBXW4, SLC28A3, CCDC154, ANKRD29, ADGRD1, MOSPD2, RNASEL, ADGRB3, PTGER3, SRSF3, NRP2, ACAA2, SAR1A, TBPL1, SF3B2, IL17RE, MITF, PCNX3, SSPN, CHMP1B, TTC12,
GLOD4, PRKCD, AJAP1, DYNLRB2, HNRNPH3, KCNK15, ZDHHC17, UGT1A6, EVA1C, CFAP43, TAP2, FSCN3, SLC17A9, OSCP1, SCN3B, LRRC18, SLC43A3, LMOD3, C17orf75, FOXJ2, MON1B, GNA14, CAVIN4, SS18, ARHGAP39,
IZUMO1, PCDHB1, VCAM1, CD300E, GOT1L1, AGPAT4, MRGPRX3, CASP2, HS6ST2, LAMC3, MAT2A, LTBP1, ATP2B4, SRSF9, TXNDC2, DENND6A, TSPAN7, PIP5K1B, TSPAN15, ZSWIM6, NTRK2, POLE4, CSN2, PABPN1, HTR1A,
DNAI4, SOWAHA, PTPN13, KIF9, ITGA6, PAG1, FOXJ1, HEXB, VSIR, DNAH12, SLC25A42, KCNMB1, EMX2, SPEF1, TRMT1, QPCTL, TSPAN33, CD177, BCAP29, IGFBP1, RAPGEF3, CRYL1, GRIA1, ZNF711, ACP7,
ZIC1, AP1M2, AGL, FZD4, PRPF38A, STYXL2, TK1, ADCY5, GPR17, UBALD1, LY6H, PNMA5, C6orf62, CLIC6, ERGIC2, PTPRS, GBP3, SLC22A25, PCDHGB7, CFAP91, LRRK2, PRC1, NXPH1, SLC50A1, MFGE8,
BPGM, LY9, STEAP1, SNX33, NAGPA, ELFN1, CNNM1, GPATCH2L, FBRSL1, MVB12B, DOK2, RYR3, ABR, CLDN1, GPR88, FREM2, DTL, ARL4D, NIPSNAP2, THRSP, FAP, SOX4, WFDC2, WWC1, CHKA,
LRRC46, SPATA13, TMEM107, MKRN2OS, KLHL21, UBE2U, OOSP2, GUF1, FER, CHIT1, KCNT1, CATSPERD, LOC646862, P4HB, DBI, KMT5B, IVNS1ABP, SRPX2, PBXIP1, MFRP, LOC100652824, FUBP1, ENO4, RRM2B, UBXN11,
MARS2, HACL1, WAC, TBC1D14, LIMD1, RABIF, TRAF1, SPAG8, ARL4A, ACE2, ASCC3, HES1, AR, EMC2, PPIL6, ANTXR1, EPGN, TUT4, WNT16, KLF13, GLDC, SH2D5, KCNK7, NFKBIL1, ODAD1,
GDPD2, C11orf96, GFRA2, PPP1R10, DNAAF9, HAO2, TNIK

Low expression (604):
SPZ1, MRGPRX2, ACAP1, EVPL, MYPN, GPR157, AOAH, DEF6, MBNL3, OR10S1, RTN2, ZBP1, RIGI, GPR174, MARCHF2, CPN2, TP63, CIAPIN1, YPEL5, CLTA, LRRC75B, UTS2R, TAS2R39, EPHA2, HSPB2,
GARIN2, SIRT5, SPMIP3, DTX2, PRMT7, HAL, RND1, SELE, PDZK1, BFAR, SCGB1A1, NDUFB3, ARSA, ZNF354C, ACTL7A, MRPL51, POU4F3, OBSCN, CSRNP1, UBAC1, TBXAS1, SCN1B, SNAP23, KCNRG, KLHL31,
RSRC1, UNC119, ITPRID1, HMOX2, GFRA4, C12orf42, CRLF1, CTRB2, MRPS18B, UBR4, FAM171A2, CYP3A7, LPIN3, MYO5A, SLC27A5, SFMBT2, CCDC8, STK35, SEPTIN9, TXNL4B, CAMSAP1, KLHL1, HIPK4, LRBA, RNF222,
MAST4, APOC4, TMEM202, SOX21, TXNDC15, ATP6V1B1, ATP5MC1, PARP16, ZNF106, TMEM147, LCN8, CCDC186, TEN1, CSRP3, CSNK2B, HYAL2, RAP1GAP2, SEC11C, HOXC13, STX1B, OGG1, RNASEH2A, SMPDL3B, LYRM1, FBXL8,
UBASH3B, FNDC10, GREB1, F9, SPP2, RBAK, NCK1, TFAP2B, STXBP1, HAUS7, FSD2, RBKS, KASH5, ZFAND1, LYPLA2, C1orf116, PYCR1, ABCF1, ZFAND4, GPR68, TMPRSS5, NEU2, NLRP10, COPS9, PRSS46P,
GPS2, SLC2A3, PAX4, NCAPH2, LKAAEAR1, PPP3R2, CHRNA7, METTL6, IL2RG, ROMO1, GNG3, L2HGDH, REEP6, SI, DENR, CYP2S1, GHSR, HAUS8, ADGRG2, RARA, RXFP4, GNAZ, RWDD3, DQX1, FAAP24,
GLIS2, LIN28A, KREMEN2, ACP3, REN, HDHD2, JMJD4, FAM168B, ANAPC11, HSPB6, AIMP1, MTF1, MPZ, WASHC4, EDN2, C6orf141, KCNC4, HDAC10, ADPGK, GPR119, NPFFR2, HPS6, SLC39A8, SPIRE2, ZNF770,
HMGCLL1, BFSP1, LRRC49, BRICD5, MRPS25, FRMPD1, PRPF8, NAA10, CYB5R1, FLII, KIF26B, ZZEF1, OR51F2, CIAO3, INVS, RASSF5, EEA1, NKAIN1, UBLCP1, TAX1BP1, PTGDR2, PHF24, CCDC63, ANKIB1, FSTL3,
RNF112, CLGN, HDLBP, NDUFA5, ARL4C, SLC26A6, NUFIP2, ALKBH2, PRR5, SMCR8, ZBTB24, YWHAH, UCK2, TMEM14C, GAL3ST4, STUB1, DHTKD1, MYBPH, ANKRD49, GGCT, DCPS, PGBD1, TGFBRAP1, FDXACB1, KATNIP,
CCDC22, VSIG1, COMMD9, SVIP, TASL, HORMAD2, IRF9, ARHGAP9, EPM2A, COX6B2, SLC35H1, PDK3, IKBKB, TMEM143, OLR1, MARCHF1, CAD, AP4E1, PRRG2, ANKS6, TIMM8A, MYO1C, LNX1, FZD9, TKTL2,
MRPS12, OFD1, ADAMTSL4, BBLN, SLC35F6, KRT6B, SLC25A53, KCNA3, ZCCHC8, SAMM50, MRPL20, CCS, ANKRD9, KLRG2, PMM1, TBC1D10B, SCEL, MOB2, ABCC10, NOP53, PRR14L, EPB41L5, NUDT9, RPE65, GNA12,
SVOPL, ZNF383, ZNF275, PINX1, FUT1, TERB1, CAMP, S1PR2, CCL19, PROSER1, USH2A, NAPSA, IDI1, ZNF18, CCDC102A, MRGPRX1, RNF170, TTC4, PCP2, FBXL9P, GTF2F2, BCL2L12, NKRF, CFAP119, OR4B1,
SAMD4A, LGALS4, CCDC127, PEX10, MRPL12, TSGA10IP, DFFA, SKAP2, SIRT1, ANAPC1, ADGRG3, NUMA1, OVCH2, SRP68, MPO, IP6K3, ASIC1, REM1, NSL1, MYH3, RFX6, EARS2, POLRMT, CALU, MOB1B,
SHMT2, WDR18, ACSL6, TTN, TRMT10B, CBFA2T2, WARS2, ABHD16A, RALGAPA2, SLC7A6OS, DTX3L, HGSNAT, GIMAP1-GIMAP5, STAP2, SPON2, MUCL3, BCL9L, EXTL2, PSEN2, ICAM4, RMND1, CCKAR, RBCK1, CLASP1, COQ10A,
SPRY1, OPA3, THNSL1, ULK1, COLGALT2, AKAP10, SKAP1, ERBB2, LYSMD2, TTC23, MRGPRF, FIMP1, NSUN5, FNIP2, ASGR1, SHPK, SLC9A8, SNAP91, GPR61, IL17F, IARS2, TFDP2, IRAK4, SMIM19, ABLIM2,
PGAP4, POGLUT1, CIZ1, LIFR, SPRYD4, AP1M1, MCOLN1, LEFTY1, FNDC4, ASB13, PCTP, COASY, RWDD4, HAX1, FOXI2, CLEC12B, AP4B1, BCL7C, EXD1, ASPRV1, GAS2, PRDM6, LMX1A, AAAS, SUSD1,
GCM1, ZNF606, DOK4, CHCHD7, CLN8, SLC24A2, HIBCH, LYNX1, EFHD2, GNB5, CDK20, RAB9B, DSE, MON1A, TMEM150B, DHCR7, TNK1, SSTR3, LRRC39, ZNF777, SYNDIG1, NDUFB8, CCT8, MST1R, SLC38A7,
NAA60, MSL1, TMEM60, SWSAP1, B3GALT4, TRA2A, MIEF1, RBM46, ERCC6L2, TNK2, A1CF, WNT10B, FAM47A, KLC2, PMS2, TFEC, C1QL4, DEXI, TRMO, TCERG1, SYCN, MPL, ENO1, SIRT3, WNT1,
TRPA1, ADAT1, H2BC7, MELK, MTMR3, YRDC, CACNA1C, HNRNPH2, PAH, ARHGDIG, SYCP1, CRIPT, PDRG1, ARHGAP15, KIF3B, RNF185, VAMP1, METRNL, MTUS2, RFX7, SLBP, PWWP3B, CIAO1, MKNK2, FBXO27,
SPMIP8, LETM1, SPNS3, DDX59, CDK2AP1, PCDHAC1, LAMB3, PRPH, SLC29A2, RPS6KA6, CIMAP1D, BRAT1, OPTN, RBM8A, COX10, FAM199X, KCTD18, PAN2, SPOCK1, RABGEF1, KLB, CAPN3, UBAP1, LYPD6B, CIT,
ALKBH6, NKAPL, KCNC2, LRRN4CL, GLS2, MANEA, DCK, SCN4A, SLC47A1, RNF130, ALLC, DENND4B, RPL12, CSNK1G2, ZP2, ARSK, PLK1, C3orf38, OGDHL, TSPAN9, CEP250, TMEM217, OR4D5, EHBP1, CACNG1,
PNPO, WDR41, GATAD2A, LLPH, APOB, TNFRSF18, SH2D3C, CHPF, SASH3, RGS19, NXPE3, MAPK8IP2, SLC7A2, ACOT4, RPL27, TIMM9, ICA1, C1orf198, MATN1, ALG8, RRP12, RAB11A, PCBD1, COPS8, LRRC27,
B9D2, SCX, RPH3AL, ARMC7, NOBOX, RAD54L2, DOCK9, C1orf216, CYB561A3, TXNRD3, TMEM135, TNFSF12, GZMH, PADI3, BABAM1, COXFA4L2, ABCD2, TTC33, BMP5, XK, POMT1, CYTL1, EPPIN-WFDC6, TRAPPC1, RASSF1,
ZBTB48, TEX2, TIGAR, NKIRAS1, XAF1, DDX28, PRELID2, NDUFA2, ZFHX4, ZC3HC1, SMG5, HLCS, FAM228A, NUP42, LOC152586, CCDC82, BAX, GDF7, MYH14, FANCE, GFM2, ASTE1, KIN, SRP54, TTBK1,
TRPC5, NDUFA8, PI4K2B, NECTIN4
